Organism: Homo sapiens
Source: Harmonizome dataset HMDB Metabolites of Enzymes
Set type: metabolite
Association: protein-metabolite associations by manual literature curation
Measurement: association by literature curation

Genes (34):
CPT1B, CES1, CETP, SLC27A1, PNLIPRP1, LIPF, LPL, CPT2, APOA5, CD36, PNLIPRP2, APOE, PNPLA3, MTTP, APOA4, MOGAT1, APOC3, P4HB, LIPA, DGAT2, PNPLA4, CEL, LIPE, MOGAT2, PLB1,
PNLIP, DGAT1, APOB, LIPG, LIPC, APOA1, CPT1A, MOGAT3, MGLL

Set: TG(20:1(11Z)/24:1(15Z)/20:3n6)
Link: http://www.hmdb.ca/metabolites/HMDB50573
